Organism: Homo sapiens
Source: Harmonizome dataset Pathway Commons Protein-Protein Interactions
Set type: interacting protein
Association: protein-protein associations from low-throughput or high-throughput protein-protein interaction data
Measurement: association by data aggregation

Genes (44):
NCAPD3 EGFR H2AC14 FOLR1 H2BC9 H2BC13 H2BC11 H2BC26 H2BC15 H3-4 H2BC21 H2BC7 H2BC12 H2AC19 NCAPG2 H2AX TRAF2 H2BC3 H3C2 LMO2 H4C6 H2BC17 PLK1 RB1 H2AC20
TUBB H2BC12L ODAD4 HNF4A SMC4 UBC H2AC4 H2BC1 CCNB1 H3C15 H2AC6 H2AC7 SMC2 H2AZ1 H3-3A H2AB1 H2BC5 H2BC14 CDK1

Set: NCAPH2
non-SMC condensin II complex, subunit H2. This gene encodes one of the non-SMC subunits of the condensin II complex. This complex plays an essential role in mitotic chromosome assembly. Alternate splicing of this gene results in multiple transcript variants.[provided by RefSeq, May 2010] (NCBI Entrez Gene Database, 29781)
Link: http://www.ncbi.nlm.nih.gov/gene/29781
